# maf1

Organism: Homo sapiens
Source: Harmonizome dataset GeneRIF Biological Term Annotations
Set type: biological term
Association: gene-biological term associations from literature-supported statements describing functions of genes
Measurement: association by literature curation

MAF1 homolog (S. cerevisiae). This gene encodes a protein that is similar to Maf1, a Saccharomyces cerevisiae protein highly conserved in eukaryotic cells. Yeast Maf1 is a negative effector of RNA polymerase III (Pol III). It responds to changes in the cellular environment and represses pol III transcription. Biochemical studies identified the initiation factor TFIIIB as a target for Maf1-dependent repression. [provided by RefSeq, Jul 2008] (NCBI Entrez Gene Database, 84232)

Genes (11):
- POLR3K (RNA polymerase III subunit K)
- CSNK2A1 (casein kinase 2 alpha 1)
- TBP (TATA-box binding protein)
- MAF1 (MAF1 negative regulator of RNA polymerase III)
- MTOR (mechanistic target of rapamycin kinase)
- CEP112 (centrosomal protein 112)
- BDP1 (BDP1 general transcription factor IIIB subunit)
- POLR2B (RNA polymerase II subunit B)
- POLR1B (RNA polymerase I subunit B)
- GTF3C1 (general transcription factor IIIC subunit 1)
- BRF1 (BRF1 general transcription factor IIIB subunit)
